abnormality of the urethra
Homo sapiens, Harmonizome dataset HPO Gene-Disease Associations

An abnormality of the urethra, i.e., of the tube which connects the urinary bladder to the outside of the body. (Human Phenotype Ontology, HP_0000795)

Link: http://compbio.charite.de/hpoweb/showterm?id=HP:0000795
Set type: phenotype
Association: gene-phenotype associations by mapping disease genes to disease phenotypes
Measurement: association by data aggregation

Genes (218):
WASHC5, WNT7A, ZIC3, TCTN2, KIFBP, FAT4, CEP290, SETD5, ORC6, RPGRIP1, CLMP, LIG4, SMAD4, FGFR3, EHMT1, HNF1B, COL3A1, FANCE, FANCA, PIEZO2, LIMK1, NR5A1, SRD5A2, EVC2, BAZ1B,
FANCC, POR, AR, ORC1, CCDC22, FANCB, DYNC2I1, CUL7, DLL3, LRIG2, EPG5, TMEM67, ZEB2, LFNG, PQBP1, LMNA, NSUN2, SETBP1, TP63, BRCA2, RAD21, EVC, PALB2, BRAF, PEX26,
RAD51C, FGFR1, RAF1, HOXD13, FIG4, PEX6, DCHS1, WRAP53, CC2D2A, PTPN11, RTEL1, CLIP2, NR0B1, ZMPSTE24, NAA10, ATRX, HDAC8, BMP4, PLEC, B3GLCT, DYNC2I2, PEX1, GATA4, TMEM216, FANCI,
NOTCH2, DYNC2H1, RIN2, STAR, COMT, FANCG, WDPCP, GTF2I, TBL2, HCCS, OBSL1, PRDM16, ATR, RPGRIP1L, HYLS1, MAP3K1, EFNB1, CREBBP, ARX, SALL1, DHCR7, PEX14, HBA1, MAMLD1, GABRD,
TMEM231, UBA1, PEX11B, SRY, NSD2, FOXC1, BRIP1, ESCO2, HIRA, FLNA, GRIP1, IFT80, CCDC8, SMC3, FGF10, ATPAF2, DKC1, NELFA, HSD3B2, TFAP2A, CHRNG, COL7A1, PCNT, MKKS, SRCAP,
FANCF, CHRM3, NHP2, GTF2IRD1, CYP21A2, ORC4, KIF7, POLA1, TERT, UBR1, FGFR2, USB1, COX7B, ELN, GPC4, FREM2, DNAJC19, KCNAB2, RFC2, TINF2, BCOR, WNT3, RPL35A, TMEM70, PDE4D,
PEX19, HOXA13, MNX1, FBXL4, CDT1, B9D1, CDKN1C, HPSE2, SKI, PEX10, MID1, PITX2, MKS1, CILK1, WDR35, FERMT1, BDNF, SLX4, PEX12, SMC1A, NSD1, NIPBL, WT1, ALMS1, CDC6,
BUB1B, LETM1, HLA-B, PTDSS1, ERCC4, NFIX, PEX13, HES7, FANCD2, FANCM, PEX3, CUL4B, SOX2, RBBP8, VAMP7, TBX22, H19, PEX2, CTC1, WNT5A, SOX9, FAM111A, FRAS1, B9D2, PEX5,
MED12, HBA2, TBX1, UFD1, GP1BB, KDM6A, PEX16, ARVCF, HSD17B3, MESP2, WWOX, KMT2D, TERC, FANCL, NOP10, GLI3, GPC3, PAX6
